Organism: Homo sapiens
Source: ChEA3 tissue library, lung
Content: genes co-expressed with the factor in samples of this tissue

Co-expressed genes (300):
ZNF283 ZNF525 ZNF702P ZNF28 ZNF43 ZNF724 CTD-2245F17.3 ZNF681 ZIK1 MRPL3 TEX15 HCAR1 EIF2S1 XAGE1B RDH13 ZNF85 MPLKIP BRIP1 RPAIN WDR12 ZNF347 ZNF611 UBA6 PAAF1 ZNF841
ZNF530 COA1 RP11-382D8.5 XAGE1A EXOSC2 PNPT1 ADSL MAD2L1 ZNF93 ZNF606 OR13Z1P MRPS22 ZNF528 ZCCHC9 PSMG4 ZNF551 DFFA ZNF714 GTPBP10 RABEPK ZNF543 STIL PSPH ZNF814 THOC5
DDX10 ZFP82 MSH5 ZNF772 MRPS17 DNAJC2 ZNF665 CCDC62 GINS3 SHOC1 RPL39L ART3 CTD-2206N4.4 AC016712.1 ZNF610 IMP4 AVL9 ZNF417 ZNF431 RP11-345J4.5 SPATA31A7 NUP42 MRPL11 ZNF559-ZNF177 KNOP1
GINS4 KHDC1 SLC35F2 ZNF676 MTBP PIGW ZNF761 AC092933.4 ZNF793 ZNF114 ANLN UMPS TTPAL ZNF418 TRUB2 COA7 DCAF13 AACS ZNF677 BNIP3P24 TRAPPC4 CHCHD5 MRPL35 MRPL48 RPL24P2
RP11-21I4.2 ZNF726 DMKN SLIRP ZNF613 ZNF789 SLX4IP ZNF432 OSGEP TRAPPC5 B3GALNT2 ZNF675 TMEM223 ZNF480 MRPS28 LY6K CT45A8 PLK5 PCDHA10 ZNF594 LINC02210 NDUFAF6 DDX51 CYP1A2 NIFK
PGM2 SPRYD4 ZNF674 SMC1B METTL8 NEK2 MRPS18C EFCAB11 CYCS ZNF599 GART LYRM7 GSTCD KCNJ14 CPSF2 CNPY2 ABCE1 STAP2 ZNF560 ZNF813 CTD-2026D20.3 PSMC6 ZNF736 DBF4 ELOC
CMSS1 ZNF713 ZNF571 BOLL MICOS13 ZNF20 AACSP1 MPHOSPH9 SLC4A1AP ZNF850 YWHAQP5 GFM1 PANO1 NUP155 PHAX AQP6 IMMP1L NDUFA3 GPRASP3 FOXRED2 CT45A9 TRMT5 MTPAP ZNF229 ZNF680
ZNF773 NPAT ISCA2 OR13Z2P PPAT LIAS TESMIN POLR2J2 MRPS7 SCNM1 ZNF844 AP005901.1 MGA ZNF568 PNPO AC156455.2 ZNF880 ZNF440 CHEK2 RP11-483G21.3 NAA35 STPG4 ZNF107 ACBD7 GEMIN6
KNTC1 MRPL21 POLR1B SPATA33 BRI3BP DNAH14 ZNF614 SPC24 NEDD8 ZNF695 RNASEH2A CEP295 CEP97 P3H4 MRPS10 MED6 ATP8B3 TIMM21 ZNF8 EIF4E RP11-339B9.1 FIRRM GNL2 CENPK ZNF396
LYRM4 RPP40 ZNF788P BZW2 TIAM2 ZSCAN12 LINC00431 NIPAL1 NCBP1 FBXO43 TMEM192 NDUFV1 KNL1 AC005281.1 RAE1 MORN4 EIF6 RAD9B ZNF557 ZBTB8B ZNF585B ZNF225 ZNF815P RFC2 ERVK3-1
POLQ ZNF419 ATP5ME UCHL3 SEH1L TBCCD1 GAD1 RPL7L1 MTRF1 CD320 SSBP1 G2E3 UQCC1 ZSCAN22 ZNF549 C17orf75 POLR2D MRPS11 AUNIP SLC13A5 DISP2 ZNHIT3 CLBA1 ARL16 CYP27C1
ZNF234 DCAF16 MCPH1 ZNF200 PABIR3 AC005752.10 ZNF785 ZBTB3 TIMM10 CENPP ZNF7 AC027612.6 CCDC150 PCNX4 TRIM7 FER1L4 EBPL EEF1E1 VN2R19P ZNF257 PRR19 SMIM8 NEU3 ZNF667 CLEC3A

Transcription factor: ZNF544 (zinc finger protein 544)
